ZNF79 (zinc finger protein 79)
Homo sapiens, ChEA3 tissue library, retina

Content: genes co-expressed with the factor in samples of this tissue

Co-expressed genes (300):
SLC35E1P1, ALMS1, ELP3, ZNF398, PLCG2, PLPP7, LRTM2, OXNAD1, HMGN1P7, PCDHAC1, FAM185A, LRRC24, KCNB2, CLK3P2, TULP4, NPAT, CWF19L2, CASTOR2, RALGAPA1P1, PPP1R9A, CFAP210, PELI3, ARID2, ST7L, TMPPE,
SCAF8, ARFGEF1, KCNIP4, MYNN, AMER3, NEK4, PARG, SAMD11, ARHGAP39, PANK4, FNBP1P1, KLHL8, KCNA3, TECPR1, ZNF883, EXOC8, VCPIP1, C1QTNF4, VPS37A, GASK1A, LRIT1, IMPDH1, FBXL14, RP11-403I13.4, BAG4,
SEC24B, COBL, RP11-313P13.4, FAM222A, C10orf95, GLMN, ANKRD17, XPO4, UBR3, CFAP46, LMTK2, TMCC2, TBCC, DUSP10, TOGARAM1, TSGA10, PCDHA13, TACR1, PIK3R4, LRRC47, ZFAND4, ECEL1, PWWP2A, HOMER1, FIP1L1,
PIK3AP1, PTPRU, CDC40, ZZZ3, FHIP1A, GAL3ST3, C2orf42, PON1, ARL13B, TBCCD1, RBKS, CACNB2, KBTBD4, GRK4, AL022397.1, PINX1, GPR75-ASB3, HS6ST1, RP11-467D10.2, TRBV26OR9-2, CCDC177, PDHX, KLHL11, RADIL, SLC25A22,
TOMM70, AP3M2, HIPK1, ARHGAP5, DENND5B, MED19, TCERG1L, DPY19L1P1, SLC39A5, LHFPL4, TRIM23, AC017028.1, ZYG11B, BORCS5, WDR37, CTD-2060C23.1, ZFAT, FAM78A, DYNC2H1, KDM4D, JAK2, PTER, KCNH7, CDK13, ZNF34,
MAP10, PITPNM1, RP11-74E24.2, ZFYVE9, CNST, GRTP1, CIPC, AMPH, NRL, LRGUK, PHC3, RP11-369K16.1, IFT70A, PGA5, LIN7C, KCNH2, KIAA1614, AMIGO1, LRRIQ1, PLCH2, TOMM40L, LIN54, GUK1, CEP350, TSNAX-DISC1,
CASZ1, RP11-111H13.1, DCLK3, MYO3A, AC006978.6, SAMD8, NEURL1, GIGYF2, TRAJ29, CTD-2193P3.1, LINGO3, CLPB, BSPRY, MAK, DRD1, RP11-535M15.2, AL513412.1, SWT1, SERF1A, ERCC6L2, VAX2, RP11-262H14.5, FGD4, PIH1D2, C6orf120,
NCOA2, TRAJ45, HECTD1, C1QL3, WNT10A, JMJD1C, GPR37L1, RGPD8, THSD7B, ALKBH3, LRRC8B, DSCAML1, UNC13B, NKIRAS1, CDKL2, PSD, DUSP26, CEP120, LNP1, BLTP1, ZNF483, AKAP9, POC5, HINT2, JAM3,
LRRC37A15P, FAM185BP, KRT18P26, FAM50B, PDE6B, GLB1L2, KIF1A, APLF, TRAJ11, FAM76A, ATXN1, USH2A, PTPRN, ANO2, ZC3H6, FBXO8, JAKMIP1, TAFA3, CATSPERT, LRBA, ZNF782, IGSF21, OSCP1, HTR1F, REEP2,
RANBP2, LBHD1, MTMR7, AHI1, RBSN, TRAJ47, GNAT1, LRRC23, RGS9BP, GPR22, GPR152, KCNA5, FBXL4, CPEB3, ZNF510, CAMK2B, CFC1, TIMM10B, TAS1R1, RP11-529A4.12, AKAP11, EYS, DHDDS, WDR17, EPS15,
KAT5, FAM89A, RP11-50E11.2, NECAP1P2, UTP23, GNAT2, TMEM108, SETD2, SEPTIN7P9, AC008074.5, CABP4, DNAAF11, GPR137B, ZDHHC2, SIK2, BBS12, WI2-89927D4.1, ADAP1, RALGAPA1, CFAP418, AC073464.4, PRR35, CXCR6, ZPBP, CSNK1G2P1,
SYNDIG1L, PEX14, SPHKAP, ZRANB1, CNN2P8, TULP1, TMEM244, PELI2, LGALSL, DMXL1, ZNF800, ZNF252P, TRAJ39, RP11-367H5.8, KBTBD3, ASB8, NEIL2, PCARE, RNF6, TMEM237, SYT9, DDC, GPATCH11, NAA35, ABLIM2
